Organism: Homo sapiens
Source: Rat Genome Database disease ontology annotations
Evidence codes: EXP inferred from experiment; IAGP association of genotype and phenotype

Genes annotated directly (1):
- SHH (sonic hedgehog signaling molecule): EXP from CTD; IAGP from OMIM; IAGP from ClinVar PMID:10556296; 2 more

Disease: Isolated Microphthalmia with Coloboma 5
Identifier: DOID:9004387
Synonyms: MCOPCB5
Parent terms: is a Isolated Microphthalmia with Coloboma
